Organism: Homo sapiens
Source: Enrichr library Virus-Host PPI P-HIPSTer 2020
Set type: human proteins that interact, or are predicted to interact, with a virus or viral protein
Resource: http://phipster.org/

Genes (31):
ACTN1, VARS1, ESR1, YWHAZ, HSPA4, ZNF263, DUX4L7, NCOR1, APP, PSMD1, NKX2-1, DUX4L3, YWHAE, CREB3L1, CTNNB1, CNGA3, YWHAQ, DUX4L4, PKNOX2, CLTC, DUX4L5, DUX4L9, STAT3, RPL13, CBL,
TCERG1, DUX4L2, MSN, DUX4, DUX4L6, CUL1

Gene list: Rio Bravo virus anchored core protein C
